Organism: Homo sapiens
Source: Enrichr library Rare Diseases AutoRIF Gene Lists
Set type: genes associated with a disease
Resource: https://amp.pharm.mssm.edu/geneshot/

Genes (10):
AFP, CRH, GAL, GAPDH, MARCO, MIF, PIP, SRY, STH, TRH

Gene set: Holzgreve syndrome
